# Wiskott-Aldrich syndrome

Organism: Homo sapiens
Source: Alliance of Genome Resources disease annotations
Evidence codes: IAGP association of genotype and phenotype; IEA electronic annotation

A syndrome that is characterized by abnormal immune system function and a reduced ability to form blood clots resulting from a decrease in the number and size of blood cell fragments involved in clotting (microthrombocytopenia).

Associated genes (4):
- FOXP3 (forkhead box P3): implicated via orthology, IEA based on Foxp3 (Mmu)
- WAS (WASP actin nucleation promoting factor): implicated, IAGP PMID:8069912; IAGP | implicated via orthology, IEA based on LAS17 (Sce), Was (Mmu), wasb (Dre)
- WASHC4 (WASH complex subunit 4): implicated via orthology, IEA based on Washc4 (Mmu)
- WIPF1 (WAS/WASL interacting protein family member 1): implicated, IAGP

Identifier: DOID:9169
Synonyms: Aldrich syndrome; eczema-thrombocytopenia-immunodeficiency syndrome; eczema-thrombocytopenia-immunodeficiency syndromes; IMD2; immunodeficiency 2; WAS
Parent terms: is a X-linked recessive disease; is a hemorrhagic disease; is a lymphopenia; is a Inherited Blood Coagulation Disease
